Organism: Mus musculus
Source: TFLink, small- and large-scale evidence (part 5 of 5)

Targets, continued:
Snrk, Snrnp200, Snrnp25, Snrnp27, Snrnp35, Snrnp40, Snrnp48, Snrnp70, Snrpa, Snrpa1, Snrpb, Snrpb2, Snrpc, Snrpd1, Snrpd2, Snrpd3, Snrpe, Snrpf, Snrpg, Snta1, Sntb1, Sntb2, Sntg2, Snu13, Snupn,
Snw1, Snx1, Snx10, Snx11, Snx12, Snx13, Snx14, Snx15, Snx16, Snx17, Snx18, Snx19, Snx2, Snx21, Snx22, Snx24, Snx25, Snx27, Snx29, Snx3, Snx30, Snx31, Snx32, Snx33, Snx4,
Snx5, Snx6, Snx7, Snx8, Snx9, Soat1, Soat2, Sobp, Socs1, Socs2, Socs3, Socs4, Socs5, Socs6, Socs7, Sod1, Sod2, Sod3, Son, Sorbs1, Sorbs2, Sorbs3, Sorcs1, Sorcs2, Sord,
Sorl1, Sort1, Sos1, Sos2, Sowahb, Sowahc, Sowahd, Sox1, Sox12, Sox13, Sox17, Sox18, Sox21, Sox30, Sox4, Sox5, Sox6, Sox7, Sox8, Sox9, Sp1, Sp100, Sp110, Sp140, Sp2,
Sp3, Sp4, Sp5, Sp7, Spa17, Spaar, Spaca4, Spaca6, Spaca7b, Spaca9, Spag1, Spag4, Spag5, Spag7, Spag8, Spag9, Sparc, Sparcl1, Spart, Spast, Spata1, Spata13, Spata17, Spata18, Spata2,
Spata20, Spata24, Spata2l, Spata3, Spata31e2, Spata32, Spata33, Spata45, Spata6, Spata6l, Spata7, Spata9, Spats1, Spats2, Spats2l, Spc24, Spc25, Spcs1, Spcs2, Spcs3, Spdef, Spdl1, Spdya, Spdye4a, Spdye4b,
Specc1, Specc1l, Spef1, Spef1l, Spef2, Speg, Spg11, Spg21, Spg7, Sphk1, Sphk2, Sphkap, Spice1, Spidr, Spin1, Spin4, Spindoc, Spink10, Spink13, Spink14, Spink2, Spink4, Spink8, Spint1, Spint2,
Spmap2l, Spmip11, Spmip2, Spmip7, Spmip8, Spn, Spns1, Spns2, Spns3, Spo11, Spock1, Spock2, Spon1, Spon2, Spop, Spopl, Spout1, Spp1, Spp2, Sppl2a, Sppl2b, Sppl2c, Sppl3, Spr, Spred1,
Spred2, Spred3, Spring1, Sprr1a, Sprtn, Spry1, Spry2, Spry4, Spryd3, Spryd4, Spryd7, Spsb1, Spsb2, Spsb3, Spsb4, Sptan1, Sptb, Sptbn1, Sptbn4, Sptlc1, Sptlc2, Sptlc3, Sptssa, Sptssb, Spty2d1,
Sqle, Sqor, Sqstm1, Sra1, Srbd1, Src, Srcap, Srcin1, Srd5a1, Srd5a3, Srebf1, Srebf2, Srek1ip1, Srf, Srfbp1, Srgap1, Srgap2, Srgap3, Srgn, Sri, Srl, Srm, Srms, Srp14, Srp19,
Srp68, Srp72, Srp9, Srpk1, Srpk2, Srpra, Srprb, Srpx, Srr, Srrd, Srrm1, Srrm2, Srrm3, Srrm4, Srrt, Srsf1, Srsf10, Srsf11, Srsf12, Srsf2, Srsf3, Srsf4, Srsf5, Srsf6, Srsf7,
Srsf9, Srxn1, Ss18, Ss18l1, Ss18l2, Ssb, Ssbp1, Ssbp2, Ssbp3, Ssbp4, Ssc4d, Ssc5d, Ssh1, Ssh2, Ssh3, Ssmem1, Ssna1, Sspn, Sspo, Ssr1, Ssr2, Ssr3, Ssr4, Ssrp1, Sstr2,
Sstr4, Sstr5, Ssu2, Ssu72, Ssx2ip, St13, St14, St3gal2, St3gal3, St3gal4, St3gal5, St3gal6, St6gal1, St6gal2, St6galnac2, St6galnac3, St6galnac4, St6galnac5, St6galnac6, St7, St7l, St8sia1, St8sia2, St8sia4, St8sia5,
St8sia6, Stab2, Stac, Stac2, Stac3, Stag1, Stag2, Stag3, Stam, Stam2, Stambp, Stambpl1, Stap1, Stap2, Star, Stard10, Stard13, Stard3, Stard3nl, Stard4, Stard5, Stard6, Stard7, Stard8, Stard9,
Stat3, Stat5a, Stat5b, Stat6, Stau1, Stau2, Stbd1, Stc1, Stc2, Steap1, Steap2, Steap3, Steap4, Stil, Stim1, Stim2, Stimate, Sting1, Stip1, Stk10, Stk11, Stk11ip, Stk16, Stk17b, Stk24,
Stk25, Stk26, Stk3, Stk32c, Stk33, Stk35, Stk36, Stk38, Stk38l, Stk39, Stk4, Stk40, Stkld1, Stmn1, Stmnd1, Stn1, Stom, Stoml1, Stoml2, Ston1, Ston2, Stox1, Stox2, Stpg1, Stpg2,
Stra6, Stra6l, Strada, Stradb, Strap, Strbp, Strip1, Strip2, Strn, Strn3, Strn4, Stt3a, Stt3b, Stub1, Stum, Stx11, Stx12, Stx16, Stx17, Stx18, Stx1a, Stx1b, Stx2, Stx3, Stx4a,
Stx5a, Stx6, Stx7, Stx8, Stxbp1, Stxbp2, Stxbp3, Stxbp4, Stxbp5, Stxbp5l, Stxbp6, Styk1, Styx, Styxl1, Styxl2, Sub1, Sucla2, Suclg1, Suclg2, Suco, Suds3, Sufu, Sugct, Sugp1, Sugp2,
Sugt1, Sulf1, Sulf2, Sult1a1, Sult1b1, Sult1d1, Sult2a3, Sult2b1, Sult4a1, Sult5a1, Sult6b1, Sumf1, Sumf2, Sumo1, Sumo2, Sumo3, Sun1, Sun2, Sun3, Suox, Supt16, Supt20, Supt3, Supt4a, Supt5,
Supt6, Supt7l, Supv3l1, Surf1, Surf2, Surf4, Surf6, Susd1, Susd2, Susd4, Susd6, Suv39h1, Suv39h2, Suz12, Sv2a, Sv2b, Svbp, Svep1, Svil, Svip, Svop, Svopl, Swap70, Swi5, Swsap1,
Swt1, Syap1, Syce2, Sycp2l, Sycp3, Syde1, Syde2, Syf2, Syk, Sympk, Syn1, Syn2, Syn3, Sync, Syncrip, Syndig1, Syndig1l, Syne1, Syne2, Syne3, Syne4, Syngap1, Syngr1, Syngr2, Syngr3,
Syngr4, Synj1, Synj2, Synj2bp, Synm, Synpo, Synpo2, Synrg, Syp, Sypl1, Sys1, Syt1, Syt11, Syt12, Syt13, Syt14, Syt17, Syt2, Syt3, Syt6, Syt7, Syt8, Sytl5, Syvn1, Szrd1,
Szt2, Taar2, Taar3, Taar8c, Tab1, Tab2, Tab3, Tac1, Tac2, Tacc1, Tacc2, Tacc3, Taco1, Tacr2, Tada1, Tada2a, Tada2b, Tada3, Taf1, Taf10, Taf11, Taf12, Taf13, Taf15, Taf1a,
Taf1b, Taf1c, Taf1d, Taf3, Taf4, Taf4b, Taf5, Taf5l, Taf6, Taf6l, Taf7, Taf8, Taf9, Taf9b, Tafa2, Tafa3, Tafa5, Tagap, Tagap1, Tagln, Tagln2, Tal1, Tal2, Taldo1, Tamalin,
Tamm41, Tanc1, Tanc2, Tango2, Tango6, Tank, Taok1, Taok2, Taok3, Tap1, Tap2, Tapbp, Tapbpl, Tapt1, Tarbp1, Tarbp2, Tardbp, Tars1, Tars2, Tars3, Tas1r1, Tas2r107, Tas2r41, Tasor, Tasor2,
Tasp1, Tat, Tatdn1, Tatdn2, Tatdn3, Tax1bp1, Tax1bp3, Taz, Tbata, Tbc1d1, Tbc1d10a, Tbc1d10b, Tbc1d10c, Tbc1d12, Tbc1d13, Tbc1d14, Tbc1d15, Tbc1d16, Tbc1d17, Tbc1d19, Tbc1d2, Tbc1d20, Tbc1d22a, Tbc1d22b, Tbc1d23,
Tbc1d24, Tbc1d25, Tbc1d2b, Tbc1d31, Tbc1d32, Tbc1d4, Tbc1d5, Tbc1d7, Tbc1d8, Tbc1d8b, Tbc1d9, Tbc1d9b, Tbca, Tbcb, Tbcc, Tbccd1, Tbcd, Tbce, Tbcel, Tbck, Tbk1, Tbkbp1, Tbl1x, Tbl1xr1, Tbl2,
Tbl3, Tbp, Tbpl1, Tbrg1, Tbrg4, Tbx10, Tbx18, Tbx2, Tbx3, Tbx4, Tbx5, Tbx6, Tbxa2r, Tbxas1, Tcaf1, Tcaf2, Tcaim, Tcam1, Tcap, Tcea1, Tcea2, Tcea3, Tceal1, Tceal3, Tceal6,
Tceal8, Tceal9, Tceanc, Tceanc2, Tcerg1, Tcf12, Tcf19, Tcf21, Tcf23, Tcf24, Tcf25, Tcf3, Tcf4, Tcf7, Tcf7l2, Tchp, Tcim, Tcirg1, Tcn2, Tcof1, Tcp1, Tcp11, Tcp11l1, Tcp11l2, Tcta,
Tcte2, Tctn1, Tctn3, Tdg, Tdp1, Tdp2, Tdrd1, Tdrd3, Tdrd5, Tdrd7, Tdrd9, Tdrkh, Tdrp, Tead2, Tead3, Tec, Tecpr1, Tecpr2, Tecr, Tectb, Tedc1, Tedc2, Teddm2, Tef, Tefm,
Tek, Tekt1, Tekt2, Tekt5, Tektl1, Telo2, Ten1, Tenm1, Tenm3, Tenm4, Tent2, Tent4a, Tent4b, Tent5a, Tent5b, Tent5c, Tent5d, Tep1, Tepsin, Terb1, Terf1, Terf2, Terf2ip, Tert, Tes,
Tesc, Tesk1, Tesk2, Tesmin, Tespa1, Tet1, Tet2, Tet3, Tex10, Tex12, Tex14, Tex15, Tex2, Tex21, Tex22, Tex26, Tex261, Tex264, Tex30, Tex50, Tex52, Tex53, Tex9, Tfam, Tfap2c,
Tfap2e, Tfap4, Tfb1m, Tfb2m, Tfcp2, Tfcp2l1, Tfdp1, Tfdp2, Tfe3, Tfeb, Tfg, Tfip11, Tfpi, Tfpt, Tfr2, Tfrc, Tg, Tgds, Tgfa, Tgfb1, Tgfb1i1, Tgfb2, Tgfb3, Tgfbi, Tgfbr1,
Tgfbr2, Tgfbr3, Tgfbr3l, Tgfbrap1, Tgif1, Tgif2, Tgm1, Tgm2, Tgm6, Tgm7, Tgoln1, Tgs1, Tgtp1, Tgtp2, Th, Tha1, Thada, Thap1, Thap11, Thap12, Thap2, Thap3, Thap4, Thap7, Thbd,
Thbs1, Thbs2, Thbs3, Thbs4, Them4, Them5, Them6, Them7, Thg1l, Thnsl1, Thnsl2, Thoc1, Thoc2, Thoc2l, Thoc3, Thoc6, Thoc7, Thop1, Thra, Thrap3, Thrb, Thrsp, Thsd1, Thsd4, Thsd7a,
Thtpa, Thumpd1, Thumpd2, Thumpd3, Thy1, Thyn1, Tia1, Tial1, Tiam1, Tiam2, Ticam1, Ticam2, Ticrr, Tie1, Tifa, Tigar, Tigd2, Tigd3, Tigd5, Tigit, Timcc, Timd2, Timeless, Timm10, Timm10b,
Timm13, Timm17a, Timm17b, Timm21, Timm22, Timm23, Timm29, Timm44, Timm50, Timm8a1, Timm8b, Timm9, Timmdc1, Timp1, Timp2, Timp3, Timp4, Tinag, Tinagl1, Tinf2, Tiparp, Tipin, Tiprl, Tirap, Tjap1,
Tjp1, Tjp2, Tjp3, Tk1, Tk2, Tkfc, Tkt, Tlcd1, Tlcd2, Tlcd3a, Tlcd3b, Tlcd4, Tlcd5, Tle1, Tle2, Tle3, Tle4, Tle5, Tle6, Tlk1, Tlk2, Tln1, Tlnrd1, Tlr1, Tlr11,
Tlr12, Tlr2, Tlr3, Tlr4, Tlr5, Tlx2, Tlx3, Tm2d1, Tm2d2, Tm2d3, Tm4sf1, Tm4sf5, Tm6sf2, Tm7sf2, Tm7sf3, Tm9sf1, Tm9sf2, Tm9sf3, Tm9sf4, Tma16, Tma7, Tmbim1, Tmbim4, Tmbim6, Tmc1,
Tmc3, Tmc5, Tmc6, Tmc8, Tmcc1, Tmcc2, Tmcc3, Tmco1, Tmco2, Tmco4, Tmco6, Tmed1, Tmed10, Tmed2, Tmed3, Tmed4, Tmed5, Tmed6, Tmed7, Tmed8, Tmed9, Tmeff1, Tmeff2, Tmem100, Tmem101,
Tmem102, Tmem106a, Tmem106b, Tmem106c, Tmem107, Tmem108, Tmem109, Tmem11, Tmem115, Tmem116, Tmem117, Tmem119, Tmem120a, Tmem120b, Tmem121, Tmem121b, Tmem123, Tmem125, Tmem126a, Tmem126b, Tmem127, Tmem128, Tmem129, Tmem131, Tmem131l,
Tmem132a, Tmem132c, Tmem135, Tmem138, Tmem140, Tmem141, Tmem143, Tmem144, Tmem147, Tmem14a, Tmem14c, Tmem150a, Tmem150c, Tmem151a, Tmem154, Tmem156, Tmem158, Tmem160, Tmem161a, Tmem161b, Tmem164, Tmem165, Tmem167, Tmem167b, Tmem168,
Tmem169, Tmem17, Tmem170, Tmem170b, Tmem171, Tmem175, Tmem176a, Tmem176b, Tmem177, Tmem178, Tmem179, Tmem179b, Tmem18, Tmem181a, Tmem183a, Tmem184a, Tmem184b, Tmem184c, Tmem185a, Tmem185b, Tmem186, Tmem19, Tmem191, Tmem192, Tmem196,
Tmem198, Tmem198b, Tmem200a, Tmem200b, Tmem200c, Tmem201, Tmem203, Tmem204, Tmem205, Tmem208, Tmem209, Tmem210, Tmem212, Tmem214, Tmem216, Tmem217, Tmem218, Tmem219, Tmem220, Tmem221, Tmem222, Tmem223, Tmem229a, Tmem229b, Tmem230,
Tmem231, Tmem232, Tmem234, Tmem237, Tmem238, Tmem240, Tmem242, Tmem243, Tmem245, Tmem248, Tmem25, Tmem253, Tmem255a, Tmem256, Tmem258, Tmem259, Tmem26, Tmem260, Tmem263, Tmem265, Tmem266, Tmem267, Tmem268, Tmem270, Tmem271rt,
Tmem275, Tmem33, Tmem35b, Tmem37, Tmem38a, Tmem38b, Tmem39a, Tmem39b, Tmem40, Tmem41a, Tmem41b, Tmem42, Tmem43, Tmem44, Tmem45a, Tmem45b, Tmem47, Tmem50a, Tmem50b, Tmem51, Tmem52, Tmem53, Tmem54, Tmem59, Tmem59l,
Tmem60, Tmem62, Tmem63a, Tmem63b, Tmem64, Tmem65, Tmem67, Tmem68, Tmem69, Tmem70, Tmem71, Tmem72, Tmem74b, Tmem79, Tmem80, Tmem82, Tmem86a, Tmem86b, Tmem87a, Tmem87b, Tmem89, Tmem8b, Tmem9, Tmem91, Tmem94,
Tmem97, Tmem98, Tmem9b, Tmf1, Tmie, Tmigd3, Tmod1, Tmod2, Tmod3, Tmod4, Tmpo, Tmppe, Tmprss11b, Tmprss11d, Tmprss13, Tmprss2, Tmprss3, Tmprss4, Tmprss6, Tmprss7, Tmsb10, Tmsb15l, Tmsb4x, Tmt1a, Tmt1a2,
Tmt1a3, Tmt1b, Tmtc1, Tmtc2, Tmtc3, Tmtc4, Tmub1, Tmub2, Tmx1, Tmx2, Tmx3, Tmx4, Tnc, Tnf, Tnfaip1, Tnfaip2, Tnfaip3, Tnfaip6, Tnfaip8, Tnfaip8l1, Tnfaip8l2, Tnfaip8l3, Tnfrsf10b, Tnfrsf11b, Tnfrsf12a,
Tnfrsf13c, Tnfrsf14, Tnfrsf19, Tnfrsf1a, Tnfrsf1b, Tnfrsf21, Tnfrsf22, Tnfrsf23, Tnfrsf25, Tnfrsf4, Tnfrsf9, Tnfsf10, Tnfsf11, Tnfsf12, Tnfsf13, Tnfsf13b, Tnfsf18, Tnfsf8, Tnfsf9, Tnfsfm13, Tnik, Tnip1, Tnip2, Tnk1, Tnk2,
Tnks, Tnks2, Tnnc1, Tnni1, Tnni2, Tnni3, Tnnt1, Tnnt2, Tnnt3, Tnpo1, Tnpo2, Tnpo3, Tnrc18, Tnrc6a, Tnrc6b, Tnrc6c, Tns1, Tns2, Tns3, Tns4, Tnxb, Tob1, Tob2, Toe1, Togaram1,
Togaram2, Tollip, Tom1, Tom1l1, Tom1l2, Tomm20, Tomm20l, Tomm22, Tomm34, Tomm40, Tomm40l, Tomm5, Tomm6, Tomm7, Tomm70a, Tomt, Top1, Top1mt, Top2a, Top2b, Top3a, Top3b, Top6bl, Topbp1, Topors,
Tor1a, Tor1aip1, Tor1aip2, Tor1b, Tor2a, Tor3a, Tor4a, Tox, Tox2, Tox3, Tox4, Tp63, Tpbg, Tpbgl, Tpcn1, Tpcn2, Tpd52, Tpd52l1, Tpd52l2, Tpgs1, Tpgs2, Tph1, Tph2, Tpi1, Tpk1,
Tpm1, Tpm2, Tpm3, Tpm4, Tpmt, Tpp1, Tpp2, Tppp, Tppp3, Tpr, Tpra1, Tprg1l, Tprkb, Tprn, Tpsab1, Tpsg1, Tpst1, Tpst2, Tpt1, Tpx2, Tra2a, Tra2b, Trabd, Trabd2b, Tradd,
Traf1, Traf2, Traf3, Traf3ip2, Traf4, Traf5, Traf6, Traf7, Trafd1, Traip, Traj11, Traj12, Traj13, Traj17, Traj2, Traj22, Traj23, Traj24, Traj25, Traj26, Traj27, Traj29, Traj3, Traj30, Traj32,
Traj33, Traj43, Traj44, Traj53, Trak2, Tram1, Tram2, Trank1, Trap1, Trappc1, Trappc10, Trappc11, Trappc12, Trappc13, Trappc14, Trappc2, Trappc2b, Trappc2l, Trappc3, Trappc3l, Trappc4, Trappc6a, Trappc6b, Trappc8, Trappc9,
Trarg1, Trdj1, Trdmt1, Trdn, Trdv1, Treh, Trem3, Treml2, Trex1, Trex2, Trf, Trgv1, Trhde, Triap1, Trib1, Trib2, Trib3, Tril, Trim11, Trim12c, Trim13, Trim14, Trim15, Trim16, Trim17,
Trim2, Trim21, Trim23, Trim24, Trim25, Trim26, Trim27, Trim28, Trim3, Trim30a, Trim32, Trim34a, Trim35, Trim36, Trim37, Trim39, Trim41, Trim44, Trim45, Trim46, Trim47, Trim52, Trim56, Trim58, Trim59,
Trim6, Trim62, Trim63, Trim65, Trim66, Trim68, Trim69, Trim7, Trim8, Trim9, Trio, Triobp, Trip10, Trip11, Trip12, Trip13, Trip4, Trip6, Triqk, Trir, Trit1, Trmo, Trmt1, Trmt10a, Trmt10b,
Trmt10c, Trmt11, Trmt112, Trmt13, Trmt1l, Trmt2a, Trmt2b, Trmt44, Trmt5, Trmt6, Trmt61a, Trmt9b, Trmu, Trnau1ap, Trnp1, Trnt1, Tro, Troap, Trp53, Trp53bp1, Trp53bp2, Trp53i11, Trp53i13, Trp53inp1, Trp53inp2,
Trp53rka, Trp53rkb, Trp53tg5, Trp73, Trpa1, Trpc1, Trpc3, Trpc4, Trpc4ap, Trpc6, Trpc7, Trpm1, Trpm2, Trpm3, Trpm4, Trpm5, Trpm6, Trpm7, Trpm8, Trps1, Trpt1, Trpv2, Trrap, Trub1, Trub2,
Tsacc, Tsc1, Tsc2, Tsc22d1, Tsc22d2, Tsc22d3, Tsc22d4, Tsen15, Tsen2, Tsen34, Tsen54, Tsfm, Tsg101, Tsga10, Tshr, Tshz1, Tshz2, Tshz3, Tsks, Tsku, Tsn, Tsnax, Tsnaxip1, Tspan1, Tspan11,
Tspan12, Tspan13, Tspan14, Tspan15, Tspan17, Tspan18, Tspan2, Tspan3, Tspan31, Tspan32, Tspan33, Tspan4, Tspan5, Tspan6, Tspan7, Tspan9, Tspear, Tspo, Tspo2, Tspoap1, Tspyl1, Tspyl2, Tspyl3, Tspyl4, Tspyl5,
Tsr1, Tsr2, Tsr3, Tssc4, Tssk3, Tssk6, Tst, Tstd1, Tstd2, Tstd3, Ttbk2, Ttc1, Ttc12, Ttc13, Ttc14, Ttc16, Ttc17, Ttc19, Ttc21a, Ttc21b, Ttc22, Ttc23, Ttc24, Ttc27, Ttc28,
Ttc29, Ttc3, Ttc32, Ttc33, Ttc34, Ttc36, Ttc38, Ttc39a, Ttc39b, Ttc39c, Ttc39d, Ttc4, Ttc41, Ttc5, Ttc7, Ttc7b, Ttc8, Ttc9, Ttc9c, Ttf1, Ttf2, Tti1, Tti2, Ttk, Ttl,
Ttll1, Ttll10, Ttll11, Ttll12, Ttll13, Ttll3, Ttll4, Ttll5, Ttll7, Ttll8, Ttll9, Ttn, Ttpa, Ttpal, Ttr, Ttyh1, Ttyh2, Ttyh3, Tuba1a, Tuba1b, Tuba1c, Tuba3a, Tuba4a, Tuba8, Tubb2a,
Tubb2b, Tubb3, Tubb4a, Tubb4b, Tubb5, Tubb6, Tubd1, Tube1, Tubg1, Tubg2, Tubgcp2, Tubgcp3, Tubgcp4, Tubgcp5, Tubgcp6, Tufm, Tuft1, Tulp1, Tulp3, Tulp4, Tusc1, Tusc2, Tusc3, Tut1, Tut4,
Tut7, Tvp23a, Tvp23b, Twf1, Twf2, Twist1, Twnk, Twsg1, Txlna, Txlnb, Txlng, Txn1, Txn2, Txndc11, Txndc12, Txndc15, Txndc16, Txndc17, Txndc2, Txndc5, Txndc9, Txnip, Txnl1, Txnl4a, Txnl4b,
Txnrd1, Txnrd2, Txnrd3, Tymp, Tyms, Tyr, Tyro3, Tysnd1, Tyw1, Tyw2, Tyw3, Tyw5, Tzmp1, U2af1, U2af1l4, U2af2, U2surp, Uaca, Uap1, Uap1l1, Uba1, Uba2, Uba3, Uba5, Uba52,
Uba6, Uba7, Ubac1, Ubac2, Ubald1, Ubald2, Ubap1, Ubap2, Ubap2l, Ubash3b, Ubb, Ubc, Ube2a, Ube2b, Ube2c, Ube2d1, Ube2d2a, Ube2d3, Ube2e1, Ube2e2, Ube2e3, Ube2f, Ube2g1, Ube2g2, Ube2h,
Ube2i, Ube2j1, Ube2j2, Ube2k, Ube2l3, Ube2l6, Ube2m, Ube2n, Ube2o, Ube2q1, Ube2q2, Ube2ql1, Ube2r2, Ube2s, Ube2t, Ube2u, Ube2v1, Ube2v2, Ube2w, Ube2z, Ube3a, Ube3b, Ube3c, Ube3d, Ube4a,
Ube4b, Ubfd1, Ubiad1, Ubl3, Ubl4a, Ubl5, Ubl7, Ublcp1, Ubn1, Ubn2, Ubox5, Ubp1, Ubqln1, Ubqln2, Ubqln4, Ubr1, Ubr2, Ubr3, Ubr4, Ubr5, Ubr7, Ubtd1, Ubtd2, Ubtfl1, Ubxn1,
Ubxn10, Ubxn11, Ubxn2a, Ubxn2b, Ubxn4, Ubxn6, Ubxn7, Ubxn8, Uchl1, Uchl3, Uchl4, Uchl5, Uck1, Uck2, Uckl1, Ucp2, Uevld, Ufc1, Ufd1, Ufl1, Ufm1, Ufsp1, Ufsp2, Ugcg, Ugdh,
Uggt1, Uggt2, Ugp2, Ugt1a1, Ugt1a10, Ugt1a6a, Ugt1a6b, Ugt1a9, Ugt2b1, Ugt2b36, Ugt2b5, Ugt3a2, Uhmk1, Uhrf1, Uhrf2, Uimc1, Ulbp1, Ulk1, Ulk2, Ulk3, Ulk4, Umad1, Umps, Unc119, Unc119b,
Unc13a, Unc13b, Unc13d, Unc45a, Unc45b, Unc50, Unc5a, Unc5b, Unc5c, Unc5d, Unc79, Unc93b1, Uncx, Ung, Unk, Unkl, Uox, Upb1, Upf1, Upf2, Upf3a, Upf3b, Upk1a, Upk3bl, Upp1,
Upp2, Uprt, Uqcc1, Uqcc2, Uqcc3, Uqcc4, Uqcc5, Uqcc6, Uqcr10, Uqcr11, Uqcrb, Uqcrc1, Uqcrc2, Uqcrfs1, Uqcrh, Uqcrq, Urad, Urah, Urb1, Urb2, Urgcp, Uri1, Urm1, Uroc1, Urod,
Uros, Usb1, Use1, Usf1, Usf2, Usf3, Ush1g, Ushbp1, Uso1, Usp1, Usp10, Usp11, Usp12, Usp13, Usp14, Usp15, Usp16, Usp17la, Usp18, Usp19, Usp2, Usp20, Usp21, Usp22, Usp24,
Usp25, Usp27x, Usp28, Usp29, Usp3, Usp30, Usp31, Usp32, Usp33, Usp34, Usp35, Usp36, Usp37, Usp38, Usp39, Usp4, Usp40, Usp42, Usp43, Usp45, Usp46, Usp47, Usp48, Usp49, Usp5,
Usp53, Usp54, Usp6nl, Usp8, Usp9x, Uspl1, Ust, Utp11, Utp14a, Utp14b, Utp15, Utp18, Utp20, Utp23, Utp25, Utp3, Utp4, Utp6, Uts2r, Uvrag, Uvssa, Uxs1, Uxt, Vac14, Vamp1,
Vamp2, Vamp3, Vamp4, Vamp5, Vamp8, Vangl1, Vangl2, Vapa, Vapb, Vars1, Vars2, Vash1, Vash2, Vasn, Vasp, Vat1, Vav1, Vav2, Vav3, Vbp1, Vcam1, Vcan, Vcf1, Vcf2, Vcl,
Vcp, Vcpip1, Vcpkmt, Vdac1, Vdac2, Vdac3, Vdr, Vegfa, Vegfb, Vegfc, Vegfd, Vezf1, Vezt, Vgf, Vgll3, Vgll4, Vhl, Vill, Vim, Vip, Vipas39, Vipr1, Vipr2, Virma, Vit,
Vkorc1, Vkorc1l1, Vldlr, Vma12, Vma21, Vma22, Vmac, Vmn1r199, Vmn1r220, Vmn1r229, Vmn1r4, Vmn1r41, Vmn1r44, Vmn1r49, Vmn1r80, Vmn2r10, Vmn2r103, Vmn2r105, Vmn2r110, Vmn2r7, Vmn2r83, Vmo1, Vmp1, Vnn1, Vnn3,
Vopp1, Vpreb1a, Vpreb3, Vps11, Vps13a, Vps13b, Vps13c, Vps13d, Vps16, Vps18, Vps25, Vps26a, Vps26b, Vps26c, Vps28, Vps29, Vps33a, Vps33b, Vps35, Vps35l, Vps36, Vps37a, Vps37b, Vps37c, Vps37d,
Vps39, Vps41, Vps45, Vps4a, Vps4b, Vps50, Vps51, Vps52, Vps53, Vps54, Vps72, Vps8, Vps9d1, Vrk1, Vrk2, Vrk3, Vsig10, Vsir, Vsnl1, Vstm2a, Vstm2b, Vstm2l, Vstm4, Vta1, Vtcn1,
Vti1a, Vti1b, Vtn, Vwa1, Vwa2, Vwa3a, Vwa3b, Vwa5a, Vwa5b1, Vwa5b2, Vwa7, Vwa8, Vwc2, Vwf, Wac, Wap, Wapl, Wars1, Wars2, Wasf1, Wasf2, Wasf3, Washc1, Washc2, Washc3,
Washc4, Washc5, Wasl, Wbp1, Wbp11, Wbp1l, Wbp2, Wbp4, Wdcp, Wdfy1, Wdfy2, Wdfy3, Wdhd1, Wdpcp, Wdr1, Wdr11, Wdr12, Wdr13, Wdr17, Wdr18, Wdr19, Wdr24, Wdr25, Wdr26, Wdr3,
Wdr31, Wdr33, Wdr35, Wdr36, Wdr37, Wdr38, Wdr4, Wdr41, Wdr43, Wdr44, Wdr45, Wdr45b, Wdr46, Wdr47, Wdr48, Wdr5, Wdr53, Wdr54, Wdr55, Wdr59, Wdr5b, Wdr6, Wdr62, Wdr7, Wdr70,
Wdr72, Wdr73, Wdr74, Wdr75, Wdr76, Wdr77, Wdr81, Wdr82, Wdr83, Wdr83os, Wdr86, Wdr89, Wdr90, Wdr91, Wdr93, Wdr95, Wdsub1, Wdtc1, Wee1, Wfdc1, Wfdc11, Wfdc15b, Wfdc2, Wfdc21, Wfdc3,
Wfdc9, Wfikkn1, Wfikkn2, Wfs1, Whamm, Whr1, Whrn, Wif1, Wipf1, Wipf2, Wipf3, Wipi1, Wipi2, Wiz, Wls, Wnk1, Wnk2, Wnk4, Wnt1, Wnt10a, Wnt10b, Wnt11, Wnt16, Wnt2, Wnt2b,
Wnt4, Wnt5a, Wnt5b, Wnt6, Wnt7a, Wnt7b, Wnt8a, Wnt9a, Wnt9b, Wrap53, Wrap73, Wrn, Wrnip1, Wsb1, Wsb2, Wscd2, Wtap, Wtip, Wwc1, Wwc2, Wwox, Wwp1, Wwp2, Wwtr1, Xab2,
Xaf1, Xbp1, Xcl1, Xdh, Xiap, Xirp1, Xk, Xkr4, Xkr6, Xkr8, Xkrx, Xndc1, Xntrpc, Xpa, Xpc, Xpnpep1, Xpnpep2, Xpnpep3, Xpo1, Xpo4, Xpo5, Xpo6, Xpo7, Xpot, Xpr1,
Xrcc1, Xrcc2, Xrcc3, Xrcc4, Xrcc5, Xrcc6, Xrn1, Xrn2, Xrra1, Xtbd1, Xxylt1, Xylb, Xylt1, Xylt2, Yae1d1, Yaf2, Yap1, Yars1, Yars2, Ybey, Ybx1, Ybx2, Ybx3, Ydjc, Yeats2,
Yeats4, Yes1, Yif1a, Yif1b, Yipf1, Yipf2, Yipf3, Yipf4, Yipf5, Yipf6, Yjefn3, Yju2, Yju2b, Ykt6, Ylpm1, Yme1l1, Yod1, Ypel1, Ypel2, Ypel3, Ypel4, Ypel5, Yrdc, Ythdc1, Ythdf1,
Ythdf2, Ythdf3, Ywhab, Ywhae, Ywhag, Ywhah, Ywhaq, Ywhaz, Yy1, Yy2, Zap70, Zbed3, Zbed4, Zbed6, Zbp1, Zbtb1, Zbtb10, Zbtb11, Zbtb12, Zbtb14, Zbtb16, Zbtb17, Zbtb18, Zbtb2, Zbtb20,
Zbtb21, Zbtb22, Zbtb24, Zbtb25, Zbtb26, Zbtb3, Zbtb33, Zbtb34, Zbtb35, Zbtb37, Zbtb38, Zbtb39, Zbtb4, Zbtb40, Zbtb41, Zbtb42, Zbtb43, Zbtb44, Zbtb45, Zbtb46, Zbtb47, Zbtb48, Zbtb49, Zbtb5, Zbtb6,
Zbtb7a, Zbtb7b, Zbtb7c, Zbtb8b, Zbtb8os, Zbtb9, Zc2hc1a, Zc2hc1c, Zc3h10, Zc3h11a, Zc3h11d, Zc3h12a, Zc3h12b, Zc3h12c, Zc3h12d, Zc3h13, Zc3h14, Zc3h15, Zc3h18, Zc3h3, Zc3h4, Zc3h6, Zc3h7a, Zc3h8, Zc3hav1,
Zc3hav1l, Zc3hc1, Zc4h2, Zcchc10, Zcchc14, Zcchc17, Zcchc2, Zcchc24, Zcchc3, Zcchc4, Zcchc7, Zcchc8, Zcchc9, Zcrb1, Zcwpw1, Zdbf2, Zdhhc1, Zdhhc12, Zdhhc13, Zdhhc14, Zdhhc15, Zdhhc16, Zdhhc17, Zdhhc18, Zdhhc19,
Zdhhc2, Zdhhc20, Zdhhc21, Zdhhc23, Zdhhc24, Zdhhc3, Zdhhc4, Zdhhc5, Zdhhc6, Zdhhc7, Zdhhc8, Zdhhc9, Zeb1, Zeb2, Zer1, Zfand1, Zfand2a, Zfand2b, Zfand3, Zfand4, Zfand5, Zfand6, Zfas1, Zfat, Zfc3h1,
Zfhx2, Zfhx3, Zfhx4, Zfp1, Zfp1003, Zfp1006, Zfp1008, Zfp101, Zfp105, Zfp106, Zfp109, Zfp11, Zfp110, Zfp111, Zfp112, Zfp113, Zfp114, Zfp119a, Zfp119b, Zfp12, Zfp120, Zfp128, Zfp13, Zfp141, Zfp142,
Zfp143, Zfp146, Zfp148, Zfp157, Zfp160, Zfp169, Zfp174, Zfp180, Zfp182, Zfp184, Zfp185, Zfp189, Zfp2, Zfp202, Zfp207, Zfp212, Zfp213, Zfp217, Zfp219, Zfp229, Zfp235, Zfp236, Zfp239, Zfp24, Zfp248,
Zfp251, Zfp26, Zfp260, Zfp263, Zfp266, Zfp267, Zfp27, Zfp273, Zfp275, Zfp276, Zfp277, Zfp28, Zfp280b, Zfp280c, Zfp280d, Zfp281, Zfp282, Zfp286, Zfp287, Zfp292, Zfp296, Zfp3, Zfp30, Zfp300, Zfp316,
Zfp318, Zfp319, Zfp322a, Zfp324, Zfp326, Zfp329, Zfp334, Zfp335, Zfp341, Zfp346, Zfp35, Zfp354a, Zfp354b, Zfp354c, Zfp358, Zfp36, Zfp362, Zfp365, Zfp366, Zfp367, Zfp369, Zfp36l1, Zfp36l2, Zfp37, Zfp382,
Zfp383, Zfp384, Zfp385a, Zfp385b, Zfp386, Zfp39, Zfp395, Zfp397, Zfp398, Zfp40, Zfp407, Zfp408, Zfp41, Zfp410, Zfp414, Zfp418, Zfp420, Zfp422, Zfp423, Zfp426, Zfp428, Zfp429, Zfp438, Zfp444, Zfp446,
Zfp451, Zfp454, Zfp455, Zfp456, Zfp457, Zfp458, Zfp459, Zfp46, Zfp462, Zfp467, Zfp472, Zfp473, Zfp493, Zfp503, Zfp507, Zfp51, Zfp511, Zfp512, Zfp512b, Zfp513, Zfp516, Zfp518a, Zfp518b, Zfp521, Zfp523,
Zfp524, Zfp526, Zfp532, Zfp536, Zfp54, Zfp551, Zfp553, Zfp558, Zfp560, Zfp563, Zfp566, Zfp568, Zfp57, Zfp574, Zfp575, Zfp579, Zfp58, Zfp580, Zfp583, Zfp592, Zfp593, Zfp595, Zfp597, Zfp598, Zfp599,
Zfp60, Zfp605, Zfp606, Zfp607b, Zfp608, Zfp609, Zfp61, Zfp612, Zfp617, Zfp618, Zfp619, Zfp62, Zfp622, Zfp623, Zfp628, Zfp629, Zfp637, Zfp638, Zfp639, Zfp64, Zfp641, Zfp644, Zfp646, Zfp65, Zfp652,
Zfp653, Zfp655, Zfp658, Zfp661, Zfp663, Zfp664, Zfp667, Zfp668, Zfp672, Zfp677, Zfp68, Zfp687, Zfp688, Zfp689, Zfp69, Zfp691, Zfp692, Zfp696, Zfp697, Zfp7, Zfp703, Zfp704, Zfp706, Zfp707, Zfp708,
Zfp709, Zfp710, Zfp712, Zfp715, Zfp719, Zfp729a, Zfp729b, Zfp738, Zfp74, Zfp740, Zfp746, Zfp747, Zfp747l1, Zfp748, Zfp758, Zfp759, Zfp760, Zfp763, Zfp764, Zfp764l1, Zfp768, Zfp770, Zfp771, Zfp772, Zfp773,
Zfp777, Zfp784, Zfp786, Zfp787, Zfp788, Zfp790, Zfp791, Zfp799, Zfp800, Zfp804a, Zfp808, Zfp809, Zfp81, Zfp810, Zfp811, Zfp82, Zfp821, Zfp825, Zfp827, Zfp830, Zfp839, Zfp84, Zfp846, Zfp85, Zfp850,
Zfp865, Zfp866, Zfp867, Zfp868, Zfp87, Zfp871, Zfp872, Zfp874a, Zfp874b, Zfp879, Zfp882, Zfp9, Zfp90, Zfp91, Zfp93, Zfp932, Zfp933, Zfp935, Zfp937, Zfp938, Zfp94, Zfp940, Zfp941, Zfp942, Zfp943,
Zfp944, Zfp945, Zfp946, Zfp947, Zfp948, Zfp949, Zfp950, Zfp951, Zfp952, Zfp953, Zfp954, Zfp956, Zfp957, Zfp958, Zfp959, Zfp960, Zfp961, Zfp963, Zfp970, Zfp971, Zfp972, Zfp974, Zfp975, Zfp976, Zfp994,
Zfp995, Zfpl1, Zfpm1, Zfr, Zfr2, Zfx, Zfyve1, Zfyve16, Zfyve19, Zfyve21, Zfyve26, Zfyve27, Zfyve28, Zfyve9, Zg16, Zgpat, Zgrf1, Zhx1, Zhx2, Zhx3, Zic4, Zik1, Zim1, Zkscan1, Zkscan14,
Zkscan16, Zkscan17, Zkscan2, Zkscan3, Zkscan4, Zkscan5, Zkscan6, Zkscan8, Zmat1, Zmat2, Zmat3, Zmat4, Zmat5, Zmiz1, Zmiz2, Zmpste24, Zmym1, Zmym2, Zmym3, Zmym4, Zmym5, Zmym6, Zmynd10, Zmynd11, Zmynd12,
Zmynd15, Zmynd19, Zmynd8, Znfx1, Zng1, Znhit1, Znhit2, Znhit3, Znhit6, Znrd2, Znrf1, Znrf2, Znrf3, Zp1, Zp2, Zpbp, Zpbp2, Zpr1, Zranb1, Zranb2, Zranb3, Zrsr2, Zrsr2-ps1, Zscan10, Zscan12,
Zscan2, Zscan20, Zscan21, Zscan22, Zscan25, Zscan26, Zscan29, Zswim1, Zswim3, Zswim4, Zswim5, Zswim6, Zswim7, Zswim8, Zswim9, Zup1, Zw10, Zwilch, Zwint, Zxdc, Zyg11a, Zyg11b, Zyx, Zzef1, Zzz3

Transcription factor: Esr1 (estrogen receptor 1 (alpha))
